Organism: Homo sapiens
Source: Enrichr library Rummagene signatures
Set type: gene sets mined from supplementary tables of open-access papers
Resource: https://rummagene.com/

Labelled down (628):
MAPK1IP1L, LY6E, DAD1, POU2F2, GLB1, CEACAM6, COX6B1, CD68, ATF6B, MPDU1, COG7, BCL9, PRR11, ATOSB, ZSWIM1, H4C2, CEACAM7, PSG7, NDUFA3, ATXN7L1, RAB39B, LY6G5C, EIF4G1, RIPK3, TYROBP,
FCHSD2, EEIG1, POU2F1, TMEM248, IL15RA, ABHD17A, CD79A, ENTPD4, NEURL3, LILRA3, CCL4, N4BP1, ZFP36, LPAR5, IFITM1, NDUFAF3, S100A11, APOBEC3F, VRK3, KXD1, ATP5MC1, CCR7, PIGT, CHCHD2, URGCP,
IFNA6, KRTAP2-1, CD300LF, STT3A, MGRN1, SEMA4A, PAX5, RHOC, SLC35H1, ZBTB20, NDUFS8, ZNRD2, DNAJC4, ZNF398, SERTAD2, USP17L25, PHC3, CIDEB, SLC25A44, PRELID1, AGTRAP, BCLAF1, PRB3, PHC1, PEMT,
CLIC3, GAB1, FHIP1B, DNAAF9, USP17L5, CD37, ZNF384, PCIF1, OST4, CREB3L2, SLC35A4, PNPLA6, PPIB, RHBDD2, TCF4, SIT1, PSME2, GTF3C2, CMTM7, RPS28, ERGIC1, FCER2, PRR14, ATF2, TMEM88,
ZNF683, HLA-DRB5, TMEM120A, RAC2, CD52, KRTAP2-4, ATP2A3, LGALS9C, MAVS, ATP5MF, AATF, TNPO2, ARHGEF1, H4C12, USP17L18, TNRC6A, BCL6, ARL2, INTS15, PDCD2L, IGLL1, PSMB3, SPPL3, RAD9A, IFNA5,
BANF1, PRH1, USP17L20, MARCHF8, PPP1R3E, H4C5, HDHD3, SERINC3, NAA60, DPAGT1, LPP, SCIMP, HIPK1, KRTAP2-3, COG1, PSENEN, REC8, TNFRSF1A, POGZ, SMN1, SRM, POLD4, TOB1, PRB1, BLCAP,
CHCHD2P9, R3HDM1, VPS52, TAPBP, LAPTM4A, RTL8B, GATAD1, FCMR, AFF1, H4C16, USP17L3, USP17L22, PRH2, ATP5MC2, RPS4X, TMEM230, APOBEC3G, CREB5, TAF10, INPP5D, PSMF1, HCAR3, H4C1, VAC14, CHAMP1,
IFNA21, MT2A, VKORC1, DENND2D, SLC29A3, ART1, MAPK3, FAM168B, RTL8A, CDK5RAP2, AAAS, F8A2, NHERF1, STIM2, RUNX2, USP17L8, NFIA, HIGD2B, TCF7, XCL1, ARAF, USP17L27, PDPR, MPV17, HLA-DRB1,
CENATAC, COX6A1, SMAD3, CSF3R, ALAD, ALOX5AP, CCL4L1, RNF38, RPLP2, LIX1, MIA3, TAPBPL, ZFP36L2, KRTAP2-2, TIMM10, FBXL14, WASH2P, SH2D3C, OR52K2, LPXN, USP17L21, ITFG2, RPL18, MT-CO2, LGALS9,
CD27, LILRA4, FCER1G, PLP2, BPTF, WASH6P, MYCBP2, ID3, UNC119, SENP3, GABARAP, IFNA1, SIRPB1, MBOAT7, FXYD7, PHB1, BBS4, BLOC1S3, PLPPR2, LPAR1, RPL37A, LTO1, PHF20L1, PRB4, RNF123,
CRHR1, BTN2A3P, CORO1A, AGAP1, CAMTA2, TMEM258, WASHC1, PRRC2A, TRIM8, HLA-DQA2, CXCR5, ETV6, RASGRP4, CPNE2, ATP6V0C, SIRPG, VPREB3, GLMP, USP17L10, PSG1, ARHGAP9, CMTM1, UBALD1, IFNA4, USP17L15,
REXO1, TMEM138, IFNA17, PXMP4, TCL1A, EP400, TTC9C, CDIPT, ALKBH6, NR1D1, CAPN3, IFNA2, EMP3, USP17L6P, LRRC8C, GPN2, CD40, SP110, ZFP36L1, KLF2, PFN1, RHOBTB2, HDAC7, APOBEC3H, HCST,
SLC6A8, PCED1B, MTCH2, SPRYD4, USP17L2, IRF9, CFL1, PTGER4, EPHB1, LILRA1, CD6, KMT2B, LRRC25, MARF1, CLN6, RUNX1, ITGA5, PATL1, EMSY, APOBEC3D, TECR, ZBTB35, CTSD, EXOC7, LILRB5,
PRB2, SEC16A, INTS9, CHI3L1, RBM26, CPNE8, MED25, VPS8, MT1X, RGL2, JMJD8, RPL37AP8, SMAGP, BRD2, ATP6V0E1, LILRB1, CUTA, CEACAM1, CIITA, POU6F1, TMEM127, SYNGAP1, VOPP1, RTF1, TUBA1A,
NINJ2, TLE3, RPS6KA1, FNDC3B, ZNF414, H2BC13, MOV10, UBIAD1, PPP1R18, COPE, MAML2, BTN2A1, IFITM3, ABCA7, CDK2AP2, HSPB1, H4C11, IGLL5, HLA-DRB3, PPP1R35, UBL7, LPCAT2, ATP6V1F, F8A1, CD5,
LILRA2, OR52K1, SCAMP2, USP17L24, TPCN1, USP21, POLR2L, RNF26, DCTN3, XCL2, GRN, NCR3, ANXA2R, ZYX, RELA, RARA, TUBA1C, KDELR2, PSG3, ATXN2L, H4C15, R3HDM2, ELOVL1, TEAD2, ATP6V0B,
RNASEK, FOXJ3, TSPAN18, PSG6, NCF4, PLSCR3, PPP1CA, CCL4L2, DGAT1, PSG4, BCL9L, USP17L30, WASH3P, C5AR1, RPS26, FAM53C, HLA-DMB, IFNA10, SP2, LINC02210-CRHR1, EIF4EBP2, SLC45A4, H4C3, IER2, PIGU,
STK11IP, PIM2, MSH5, CPSF7, LYPLA2, ALG3, MVP, IFITM2, ATXN2, NPC2, MTX1, FXYD5, LRP10, GSTP1, VPS11, FAM193B, RHOG, LST1, SBNO2, DYNLRB1, FLT3LG, FNBP4, MRPL37, LDB1, PSG8,
TAB3, INO80D, CCDC93, VPS28, TESK1, CHCHD10, UBALD2, HERPUD2, USP17L4, RPL18A, TUBA1B, ELANE, CRTC2, LILRB2, MLXIP, RAB4B, TESPA1, FUBP3, CLINT1, ZDHHC18, CCNJL, LY9, TRIM21, AGPAT1, USP17L7,
PPDPF, BABAM2, LGALS9B, IFNA13, USP17L29, MYADM, GALNT16, H4C4, WASH4P, USP17L26, USP17L19, F8A3, HLA-DMA, IL18BP, CCDC6, CTC1, SLAIN2, SLC68A1, COASY, PPIL2, ATRAID, TNF, IFNA8, HLA-DQB2, DET1,
FBRS, SHMT2, H4C13, UBR4, KCTD21, WBP2, SHISA5, YIF1A, RTL8C, PSMC4, H4C14, PLXDC1, CD28, ITGAX, EWSR1, KRTCAP2, BTN2A2, TMEM131, PIGS, CEACAM5, ATP5F1D, IFNA16, TUBB, EIF4G3, USP17L1,
RPS26P11, PPT2, FOXP1, ECH1, ATP6V0A1, TMEM106A, H4C6, SLAMF6, ZNF672, CPNE5, POU2AF1, CTNND2, MFAP3, SFSWAP, MAL, FLOT2, THEM5, ST6GALNAC1, GBA1, HCAR2, PIAS3, CISH, LILRA6, IFNA7, NRM,
USP17L17, TIMM50, H4C8, PILRB, TMEM109, NOL4L, STRADA, TMEM39B, APOBEC3B, HIGD2A, ATXN7, BACH2, HLA-DOA, SEPTIN1, RBM33, TMEM184B, CDA, TMEM86B, MAN2A2, NADSYN1, PSG9, IFNA14, TMX2, SAP130, AQP3,
TRAPPC1, GATA3, SF3B4, YIPF3, HLA-DRB4, DEDD, NUP214, FHL3, FOXJ2, ABLIM1, UBE2A, USP17L13, PISD, H4C9, BCL3, ZMIZ1, USP17L12, CST3, HUWE1, SH3BGRL3, OR2AK2, HLA-DQB1, PVRIG, FIP1L1, LAT,
TMEM234, SLC12A9, DCAF5, USP17L28, DAZAP2, USP17L11, HLA-DQA1, VAMP2, PRR14L, TCL1B, FMN1, TMEM164, TMEM214, PNRC1, LCN2, RPS15, SMN2, NAGK, TAF8, TIMP1, COX8A, EIF4ENIF1, RPL28, MTSS1, LIN37,
SLC61A1, SLC39A4, NOP10

Set: PMC9339969-Table 1.XLSX-Sheet1-Down-regulated DEGs
Study: PMC9339969
